Organism: Candida tropicalis MYA-3404
Source: Gene Ontology annotations
Aspect: biological process
Evidence codes: IEA electronic annotation

Genes annotated directly: acts upstream of or within, IEA (16):
ADA2, CAS5, CLA4, CPH1, CTRG_02954, CTRG_05195, HGC1, HXK1, IPT1, KEX2, NRG1, PHR1, SCH9, TEC1, TPK2, VPS11

GO term: development of symbiont in host
The progression of an organism from an initial condition to a later condition, occurring within the cells or tissues of the host organism. This may (but not necessarily) include a filamentous growth form, and also can include secretion of proteases and lipases to break down host tissue. The host is defined as the larger of the organisms involved in a symbiotic interaction.
Identifier: GO:0044114
Parent terms: is a formation of structure involved in a symbiotic process
